# PD230231

Organism: Homo sapiens
Source: Probes & Drugs

Targets (6):
- HSP90AA1 (heat shock protein 90 alpha family class A member 1): biochemical pActivity 6.04
- KMT2A (lysine methyltransferase 2A): biochemical pActivity 4.65
- MEN1 (menin 1): biochemical pActivity 4.65
- NPC1 (NPC intracellular cholesterol transporter 1): biochemical pActivity 5.65
- RAB9A (RAB9A, member RAS oncogene family): biochemical pActivity 5.65
- RORC (RAR related orphan receptor C): biochemical pActivity 4.55
